# MEOX1 (mesenchyme homeobox 1)

Organism: Homo sapiens
Source: RegNetwork

Targets (3):
- PAX1 (paired box 1)
- PAX3 (paired box 3)
- SOX10 (SRY-box transcription factor 10)
